Organism: Homo sapiens
Source: miEAA, miRBase Seed family mature

microRNAs (1):
- hsa-miR-299-3p

microRNA set: AUGUGGG
